# decreased phosphorylation of RNA polymerase II C-terminal domain serine 2 residues during vegetative growth

Organism: Schizosaccharomyces pombe
Source: PomBase single-locus phenotype annotations

A cellular process phenotype observed in the vegetative growth phase of the life cycle in which the phosphorylation of the serine residue at position 2 within one or more copies of the heptapeptide repeat (YSPTSPS) of the C-terminal domain of RNA polymerase II occurs to a lower extent than normal.

Genes whose perturbation gives this phenotype (7):
- mcs6 (transcription factor TFIIH associated cyclin-dependent protein kinase Mcs6): mcs6-as (unknown, Not assayed or wild type, Western blot assay) PMID:20605454; mcs6-L87G (amino_acid_mutation, Not assayed or wild type, Western blot assay) PMID:19328067
- lsk1 (P-TEFb-associated cyclin-dependent protein kinase Lsk1): lsk1delta (deletion, Western blot assay) PMID:23122962; lsk1delta (deletion, Western blot assay) PMID:21931816
- rct1 (RRM-containing cyclophilin Rct1): rct1+ (wild_type, Overexpression, Western blot assay) PMID:17339332
- cdk9 (P-TEFb-associated cyclin-dependent protein kinase Cdk9): cdk9-T120G (amino_acid_mutation, Not assayed or wild type, Western blot assay) PMID:19328067
- fcp1 (RNA polymerase II CTD phosphatase Fcp1): fcp1-I513E (amino_acid_mutation, Not assayed or wild type, Western blot assay) PMID:19026779; fcp1-K311E (amino_acid_mutation, Not assayed or wild type, Western blot assay) PMID:19026779; fcp1-R405A (amino_acid_mutation, Not assayed or wild type, Western blot assay) PMID:19026779; 9 more
- lsg1 (Lsk1 complex gamma subunit lsg1): lsg1delta (deletion, Western blot assay) PMID:21931816
- spt5 (DSIF transcription elongation factor complex subunit Spt5): spt5-degron (fusion_or_chimera, Knockdown, Chromatin immunoprecipitation experiment) PMID:28366642

Identifier: FYPO:0004067
Synonyms: decreased phosphorylation of RNA polymerase II CTD serine 2 residues during vegetative growth; reduced phosphorylation of RNA polymerase II C-terminal domain serine 2 residues during vegetative growth
Parent terms: is a decreased protein phosphorylation during vegetative growth; is a abnormal RNA polymerase II C-terminal domain phosphorylation
